# heme binding

Organism: Candida parapsilosis CDC317
Source: Gene Ontology annotations
Aspect: molecular function
Evidence codes: IEA electronic annotation

Binding to a heme, a compound composed of iron complexed in a porphyrin (tetrapyrrole) ring.

Genes annotated directly: enables, IEA (29):
CPAR2_210420 CYT1 ERG5 CYC1 CPAR2_207780 CCP1 ERG11 CPAR2_500140 CPAR2_800520 CPAR2_204220 ALK6 CPAR2_600870 OLE1 YHB1 CPAR2_803850 OSM2 CPAR2_100040 cox1 CPAR2_503950 CPAR2_204210 CPAR2_203780 CPAR2_800510 DIT2 CYB2 ECM17
CPAR2_106840 CPAR2_302340 CYB5 CPAR2_206990

Identifier: GO:0020037
Synonyms: haem binding
Parent terms: is a tetrapyrrole binding
